Structure: endocardial ring
Species: Danio rerio
Database: Alliance of Genome Resources curated wild-type expression
Description: A portion of endocardial tissue that is part of the atrioventricular ring.
Identifier: ZFA:0005072
Parent terms: is a anatomical entity; is a portion of tissue; part of endocardium; part of atrioventricular ring
Aspect: zebrafish anatomy

Genes expressed here (2):
- nrg1 (neuregulin 1): (Hatching:Long-pec, RNA in situ) PMID:16873582
- bmp4 (bone morphogenetic protein 4): (Hatching:Long-pec, RNA in situ) PMID:19323830
